Organism: Mus musculus
Source: MSigDB 2026.2.Mm, Mammalian Phenotype Ontology

Members (5):
- Lmna (lamin A)
- Nrtn (neurturin)
- Ctnnb1 (catenin beta 1)
- Tgfa (transforming growth factor alpha)
- Chd7 (chromodomain helicase DNA binding protein 7)

Gene list: MP_KERATOCONJUNCTIVITIS
inflammation of the conjunctiva and cornea
Exact source: MP:0006194
